GO term: tRNA 4-demethylwyosine alpha-amino-alpha-carboxypropyltransferase activity
Species: Aspergillus nidulans FGSC A4
Database: Gene Ontology annotations
Description: Catalysis of the reaction: S-adenosyl-L-methionine + 4-demethylwyosine37 in tRNAPhe = 5'-S-methyl-5'-thioadenosine + H+ + 7-[(3S)-3-amino-3-carboxypropyl]-4-demethylwyosine37 in tRNAPhe.
Identifier: GO:0102522
Parent terms: is a transferase activity, transferring alkyl or aryl (other than methyl) groups; is a catalytic activity, acting on a tRNA
Aspect: molecular function
Evidence codes: IEA electronic annotation

Genes annotated directly (1):
- ANIA_00130 (tRNA(Phe) (4-demethylwyosine(37)-C(7)) aminocarboxypropyltransferase): enables, IEA
